Set: GOBP_POSITIVE_REGULATION_OF_JNK_CASCADE
Species: Homo sapiens
Database: MSigDB 2026.2.Hs, GO biological process
Description: positive regulation of JNK cascade
Exact source: GO:0046330

Members (95):
AGER, APP, AXIN1, BIRC7, BIRC8, CARD9, CCDC88C, CCL19, CCL21, CCN2, CCR7, CD27, CRACR2A, CRK, DAB2IP, DKK1, DUSP19, DUSP22, DVL2, DVL3, EDA2R, EDAR, EDN1, EPHA4, ERBB2,
ERBB3, ERN1, ERN2, F2RL1, FCGR2B, FGF19, FLT4, FZD10, FZD7, GADD45A, GADD45B, GADD45G, HIPK2, HMGB1, HRAS, IL1B, LTBR, MAP3K10, MAP3K11, MAP3K5, MAP4K2, MAPK8IP1, MAPK8IP3, MAPKBP1, MBIP,
MFHAS1, MINK1, MIR92A1, MTURN, MYOC, NAIP, NOD2, NR2C2, NRK, PJA2, PLCB1, PTK2B, PTPN1, PYCARD, RASSF2, RIPK1, RNF13, SDCBP, SEMA3A, SERPINF2, SH3RF1, SH3RF2, SH3RF3, SLAMF1, TAOK1,
TAOK2, TAOK3, TIRAP, TLR3, TLR9, TNF, TNFRSF11A, TNFRSF19, TNIK, TPD52L1, TRAF4, TRAF6, TRPV4, UNC5CL, WNT16, WNT5A, WNT7A, WNT7B, XIAP, ZNF622
